# Rbbp7

Organism: Mus musculus
Source: miEAA, NPInter mature

microRNAs (20):
- mmu-miR-291a-3p
- mmu-miR-295-3p
- mmu-miR-20b-3p
- mmu-miR-302a-3p
- mmu-miR-20a-3p
- mmu-miR-384-3p
- mmu-miR-186-3p
- mmu-miR-302d-3p
- mmu-miR-532-3p
- mmu-miR-511-5p
- mmu-miR-93-3p
- mmu-miR-380-3p
- mmu-miR-17-3p
- mmu-miR-3099-3p
- mmu-miR-302b-3p
- mmu-miR-690
- mmu-miR-203-3p
- mmu-miR-106a-5p
- mmu-miR-294-3p
- mmu-miR-106b-3p
